Organism: Gallus gallus
Source: Gene Ontology annotations
Aspect: biological process
Evidence codes: IBA biological aspect of ancestor; IEA electronic annotation

Genes annotated directly (1):
- DOCK8 (dedicator of cytokinesis 8): involved in, IBA; IEA

Genes annotated directly: involved in, IEA (5):
ABL1, APP, ASCL2, ITGB3, P4HB

Further genes annotated to more specific terms (5):
- ADAM10 (ADAM metallopeptidase domain 10)
- ADAM17 (ADAM metallopeptidase domain 17)
- FADD (Fas associated via death domain)
- STK39 (serine/threonine kinase 39)
- WNK1 (WNK lysine deficient protein kinase 1)

GO term: positive regulation of T cell migration
Any process that activates or increases the frequency, rate or extent of T cell migration.
Identifier: GO:2000406
Synonyms: positive regulation of T lymphocyte migration; positive regulation of T-cell migration; positive regulation of T-lymphocyte migration
Parent terms: is a positive regulation of lymphocyte migration; is a regulation of T cell migration
Regulates: positively regulates T cell migration
Child terms with annotated genes: positive regulation of T cell chemotaxis (4); positive regulation of T cell extravasation (1)
